# ANKZF1 (ankyrin repeat and zinc finger peptidyl tRNA hydrolase 1)

Organism: Homo sapiens
Source: ChEA3 tissue library, cervix
Content: genes co-expressed with the factor in samples of this tissue

Co-expressed genes (300):
RASSF1, PPFIA4, POFUT4, LPCAT4, TNNI3, C4BPB, STRCP1, SFXN3, RCCD1, DUSP8P1, AC004383.3, PFKFB4, CHAD, DCST2, RP11-694I15.7, TAS2R5, PABIR2, MSTO2P, SHFL, CDK5RAP3, RP5-875O13.7, HHLA2, PPOX, RP11-350E12.4, CDK18,
IQGAP3, ABCC2, KDM3A, AC000095.9, TBC1D9B, CFAP96, HOXC11, FKBP10, VN1R51P, MRPS18AP1, TBC1D3L, HOXB5, CRELD1, RP13-104F24.3, NBPF8, FAM229A, PRKCD, SNORC, TBC1D3D, SUMO2P19, RGL3, CPT1B, CREG2, RP11-435I10.3, RBM33,
MSH5-SAPCD1, GCGR, SH3GL2, FBXO41, CHKB, GSTT2B, COX5BP6, ALDOC, GAA, ACADVL, LPCAT3, TAS2R6P, PLOD1, MARCHF9, TNFSF9, C17orf67, UNC5CL, CA9, EVL, PON2, DYNC2I1, VARS2, MST1R, VN1R81P, MST1P2,
SLC29A1, ANGPTL4, TMEM63B, ABCC3, ASIC3, CDH12P2, PAX6, SEMA3B, UBE2O, PHF21A, NPRL2, ULK3, RP11-386M24.4, VAMP1, PASK, TLE6, IP6K2, DPAGT1, DNAAF3, PARP3, PAQR6, RP4-740C4.5, TTLL3, HOOK2, RP11-326L17.1,
PPT2-EGFL8, DBF4B, CNNM4, PRRT1, AC090945.1, HOXD9, RP11-430K21.2, RP11-562I5.1, TKFC, NPY4R2, TRAIP, ATP6AP1, SLC4A9, NEK2, PFKFB2, AC007386.3, SPG7, HCN3, BBS1, TMEM94, CKMT1B, SOX13, AC016717.1, POLR3E, LOXL2,
ZNF692, ALDH5A1, TBC1D3P5, RXRB, ZMYM3, PDIA6, TFF1, HOXD10, USP32P3, DGKD, IRF3, EFNA3, RP11-537E18.1, FAM220CP, HSF4, PAGE2B, ALG1L6P, BMP6, CD55, AC013268.3, HAPLN2, DUSP5P1, TMUB2, CRYBB3, GUSB,
SLC2A3, RP11-551L14.7, RP11-22B23.2, HSD17B1P1, CMAHP, TRIM65, IL27RA, ANKRD34A, PRSS21, FAM13A, LPIN3, DHRS13, NOL3, LGALS3BP, PERM1, GUCA1B, P4HB, GTF2H4, GDA, RP11-242D8.3, ARPC4-TTLL3, NRG4, DNHD1, MST1L, BCRP6,
ACSF2, MATCAP1, PLCXD1, SPATA46, PI4KAP1, HYAL1, TMPRSS5, GRAMD1C, GPRC5A, CACNB3, PSRC1, GPR108, LIMCH1, TSSK3, AKAP1, CMTM4, RP11-381E24.1, GMIP, L1CAM, SNX33, CCHCR1, CLSTN3, DRC4, KAT2A, RP11-360O19.1,
CLDN9, PRDM15, PAN2, C1orf226, ING4, LPAR2, MNMIP1, KAT8, RP11-61L23.2, TMEM91, NDRG1, RP11-562I5.2, PPP1R3C, RP11-526D8.7, RP11-568G20.2, COQ8A, SLC2A1, HACL2, SLC25A28, SLC5A6, BCL6, FBXO44, DUTP6, SPTBN4, RP11-460N20.7,
SMARCC2, AL590762.11, IGIP, RP11-521C10.1, DDX41, RPS27P25, KIF18B, ZFYVE19, BNIP3, CTD-2521M24.10, PAICSP6, MOGS, MXI1, WDR45B, POLG2, BEGAIN, RP11-426L16.10, CKMT1A, DNAJC22, WBP1LP8, ZDHHC23, ESYT2, SH3GL1P3, UCN, AC024937.6,
ATP2A1, TTC13, ITGA5, HEY1, SAXO4, CDKN1B, FAM167B, STAMBPL1, RSAD1, ITPR3, FBLN2, TBC1D3, ANO8, FOXF2, NAXD, STT3B, RP11-332L8.1, LRRC3, KB-1582A10.1, QPCTL, SYPL2, NAA80, SMIM45, SGK2, LENG8,
RP11-298A10.2, GAGE12F, GAGE12G, GUCY2EP, AKR7A3, RP11-599J14.2, LAMA1, TAFAZZIN, ZNF847P, ZNF589, AGAP14P, IGLVIVOR22-1, GNMT, HK2, ARHGEF39, HILPDA, AGER, CCN5, AC006449.1, AC006449.2, LMO7, PRKAA2, RP4-800G7.2, SLC39A7, METAP1D
